Organism: Caenorhabditis elegans
Source: Gene Ontology annotations
Aspect: biological process
Evidence codes: IGI genetic interaction

Genes annotated directly (2):
- acd-1 (DEgenerin Like): involved in, IGI with deg-1 PMID:18701922
- deg-1 (Degenerin deg-1): involved in, IGI with acd-1 PMID:18701922

Further genes annotated to more specific terms (1):
- gcy-9 (Receptor-type guanylate cyclase gcy-9)

GO term: response to acidic pH
Any process that results in a change in state or activity of a cell or an organism (in terms of movement, secretion, enzyme production, gene expression, etc.) as a result of a pH stimulus with pH < 7. pH is a measure of the acidity or basicity of an aqueous solution.
Identifier: GO:0010447
Parent terms: is a response to pH
Child terms with annotated genes: cellular response to acidic pH (1)
